# adenomatoid tumor

Organism: Homo sapiens
Source: Harmonizome dataset DISEASES Text-mining Gene-Disease Association Evidence Scores
Set type: disease
Association: gene-disease associations from automated text-mining of biomedical literature
Measurement: association by text-mining

Genes (24):
CALB2, KRT5, F8, PTGER4, WT1, HBA1, HBA2, KRT7, CD34, KRT20, THBD, WIPF2, CEACAM1, FUT4, MSLN, AFP, CA9, KRT14, CD68, KRT8, TAP1, NKX2-1, TP53, PDPN
